Compound: TROMETHAMINE
Species: Homo sapiens
Database: DSigDB
Evidence: text mining of abstracts

Genes named with it (12):
- ALB (albumin): PMID 22615615, 21072345, 24114320, 21033575, 24148449
- DECR1 (2,4-dienoyl-CoA reductase 1): PMID 22949220, 20205376, 24021835, 21931219, 22868225
- DSTN (destrin, actin depolymerizing factor): PMID 21500216, 22451429, 23606440, 23793372, 20820555
- INS (insulin): PMID 21656913, 21656913, 20411195, 20339116, 22399297
- LYZ (lysozyme): PMID 21238746, 21889642, 23054718, 20945487, 22342572
- PLAT (plasminogen activator, tissue type): PMID 21346556, 21346556, 24333083, 20445443, 20445443
- PRSS3 (serine protease 3): PMID 20375107, 24955437, 20411195, 24279456, 21890367, 24148449
- SLC25A16 (solute carrier family 25 member 16): PMID 22691794, 23602878, 20823540, 22102032, 24928538, 20445229
- SLC7A1 (solute carrier family 7 member 1): PMID 19144029, 20219240, 24699464, 20797351, 23011048, 24246878
- TRAPPC9 (trafficking protein particle complex subunit 9): PMID 21238724, 24305361, 22930591, 22524440, 24556813, 22560160
- TRI-AAT9-1 (tRNA-Ile (anticodon AAT) 9-1): PMID 20576235, 23957425, 24614602, 23010469, 20864506, 24289044
- TXN (thioredoxin): PMID 22118640, 22361896, 21762923, 24036048, 22560160, 20172768
